Organism: Mus musculus
Source: Alliance of Genome Resources curated wild-type expression
Aspect: anatomical structure

Genes expressed here (4):
- Itga7 (integrin alpha 7): (TS23, immunohistochemistry) PMID:11988168
- Gap43 (growth associated protein 43): (TS27, immunohistochemistry) PMID:11988168; (TS24, immunohistochemistry) PMID:11988168
- Myh3: (TS23, immunohistochemistry) PMID:11988168
- Actn2 (actinin alpha 2): (TS23, immunohistochemistry) PMID:11988168

Structure: adductor muscle of leg
Identifier: EMAPA:19166
Parent terms: is a upper leg muscle
